Relations of Homo sapiens SLC30A4 in curated interaction databases, through Pathway Commons

SLC30A4 interacts with ANKFY1 (BioGRID) [PMID 34079125]; B3GAT1 (BioGRID) [PMID 34079125]; BLK (BioGRID) [PMID 26186194, 33961781]; BTN2A2 (IntAct/BioGRID) [PMID 32296183]; C19orf25 (IntAct/BioGRID) [PMID 26186194, 28514442, 33961781]; CIAO1 (BioGRID) [PMID 26186194]; CIP2A (BioGRID) [PMID 26186194, 33961781]; CLN6 (IntAct/BioGRID) [PMID 32296183]; CMTM5 (IntAct/BioGRID) [PMID 32296183]; COLEC12 (IntAct/BioGRID) [PMID 26186194, 28514442]; CSTF2 (BioGRID) [PMID 26186194]; EIF5 (IntAct/BioGRID) [PMID 26186194, 28514442, 33961781]; FUT8 (BioGRID) [PMID 33961781]; FZD7 (IntAct/BioGRID) [PMID 32296183]; GNAO1 (BioGRID) [PMID 26186194]; GNB4 (BioGRID) [PMID 26186194]; GOSR2 (BioGRID) [PMID 33961781]; HBD (BioGRID) [PMID 26186194]; HNRNPL (BioGRID) [PMID 28611215]; IER3IP1 (IntAct/BioGRID) [PMID 32296183]; KRAS (BioGRID) [PMID 34079125]; LAMP1 (BioGRID) [PMID 34079125]; LAMP2 (BioGRID) [PMID 34079125]; LAMP3 (BioGRID) [PMID 34079125]; LAMTOR1 (BioGRID) [PMID 34079125].
SLC30A4 interacts with LEPROTL1 (IntAct/BioGRID) [PMID 32296183]; METTL9 (BioGRID) [PMID 33961781]; MLST8 (IntAct/BioGRID) [PMID 28514442]; MYC (BIND) [PMID 12808131]; NAPA (BioGRID) [PMID 26186194]; NCAM1 (IntAct/BioGRID) [PMID 26186194, 28514442]; NOP9 (BioGRID) [PMID 26186194]; NSG1 (IntAct/BioGRID) [PMID 32296183]; PDS5A (IntAct/BioGRID) [PMID 26186194, 28514442, 33961781]; PDS5B (IntAct/BioGRID) [PMID 26186194, 28514442, 33961781]; PEDS1 (BioGRID) [PMID 32296183]; PEDS1-UBE2V1 (BioGRID) [PMID 32296183]; PRPF40A (IntAct/BioGRID) [PMID 26186194, 28514442, 33961781]; RAB11A (BioGRID) [PMID 34079125]; RAB4A (BioGRID) [PMID 34079125]; RAB5A (BioGRID) [PMID 34079125]; RAB9A (BioGRID) [PMID 34079125]; RAP2A (BioGRID) [PMID 26186194]; RBM25 (IntAct/BioGRID) [PMID 26186194, 28514442, 33961781]; SERP2 (IntAct/BioGRID) [PMID 32296183]; SLC30A1 (IntAct) [PMID 25657003]; SLC30A10 (IntAct/BioGRID) [PMID 26728129]; SLC30A2 (IntAct) [PMID 25657003]; SLC30A3 (IntAct/BioGRID) [PMID 25657003, 26728129]; SPAG9 (IntAct/BioGRID) [PMID 28514442, 33961781].
SLC30A4 interacts with STX7 (BioGRID) [PMID 34079125]; STX8 (BioGRID) [PMID 33961781]; TFRC (IntAct/BioGRID) [PMID 26728129]; TMEM100 (IntAct/BioGRID) [PMID 32296183]; TMEM60 (IntAct/BioGRID) [PMID 32296183]; TNF (IntAct/BioGRID) [PMID 32296183]; TNFRSF10C (IntAct/BioGRID) [PMID 32296183]; UBE2V1 (BioGRID) [PMID 32296183]; YES1 (BioGRID) [PMID 26186194, 33961781]; YIPF6 (IntAct/BioGRID) [PMID 32296183].